GO term: galactose transmembrane transporter activity
Species: Saccharomyces cerevisiae S288C
Database: Gene Ontology annotations
Description: Enables the transfer of galactose from one side of a membrane to the other. D-galactose is widely distributed in combined form in plants, animals and microorganisms as a constituent of oligo- and polysaccharides; it also occurs in galactolipids and as its glucoside in lactose and melibiose.
Identifier: GO:0005354
Parent terms: is a hexose transmembrane transporter activity
Aspect: molecular function
Evidence codes: IMP mutant phenotype; TAS traceable author statement

Genes annotated directly (6):
- HXT14 (Hxt14p): enables, IMP PMID:10618490
- HXT1 (hexose transporter HXT1): enables, TAS PMID:10618490
- HXT10 (hexose transporter HXT10): enables, IMP PMID:10618490
- HXT9 (hexose transporter HXT9): enables, IMP PMID:10618490
- HXT11 (hexose transporter HXT11): enables, IMP PMID:10618490
- GAL2 (galactose permease GAL2): enables, IMP PMID:3082856
